Set: head and neck neoplasms
Species: Homo sapiens
Database: Harmonizome dataset GAD Gene-Disease Associations
Description: Soft tissue tumors or cancer arising from the mucosal surfaces of the LIP; oral cavity; PHARYNX; LARYNX; and cervical esophagus. Other sites included are the NOSE and PARANASAL SINUSES; SALIVARY GLANDS; THYROID GLAND and PARATHYROID GLANDS; and MELANOMA and non-melanoma skin cancers of the head and neck. (from Holland et al., Cancer Medicine, 4th ed, p1651) (Experimental Factor Ontology, EFO_0004284)
Set type: disease
Association: gene-disease associations curated from genetic association studies
Measurement: genetic association by data aggregation from genome-wide association and other genetic association studies

Genes (25):
TP53, UGT1A7, GSTP1, APOE, CYP1A1, GSTM1, XPC, ADH7, ERCC2, ERCC4, MGMT, XPA, ERCC1, ADH4, ADH1C, GSTT1, NAA25, HELQ, CYP2A13, ALDH2, ADH1B, XRCC3, MIR196A2, MSH2, XRCC1
